Influenza A virus (A/chicken/Scotland/1959(H5N1)): curated Gene Ontology annotations
Source: UniProt-GOA
Evidence codes: ISS sequence or structural similarity

host cell cytoplasm (cellular component, GO:0030430)
- PA (Protein PA-X): located in, ISS

host cell nucleus (cellular component, GO:0042025)
- PA: located in, ISS
